COL10A1 (Homo sapiens): relations recorded in MSigDB transcription factor motif sets

COL10A1 has its expression controlled by ESR1; FOXJ1; FOXJ2; HOXA4; MEF2A; PAX2; TBP; VSX1.